Organism: Homo sapiens
Source: Harmonizome dataset GAD Gene-Disease Associations
Set type: disease
Association: gene-disease associations curated from genetic association studies
Measurement: genetic association by data aggregation from genome-wide association and other genetic association studies

Genes (10):
CDKAL1, CDKN2A, CDKN2B, FTO, HHEX, IGF2BP2, KCNJ11, PPARG, SLC30A8, TCF7L2

Gene list: calcinosis; coronary artery disease; diabetes mellitus
disease cluster belonging to disease group unknown (Genetic Association Database)
